# aggrephagy (GO:0035973)

Organism: Caenorhabditis elegans
Source: WormEnrichr library GO Biological Process 2018
Set type: genes annotated to a Gene Ontology biological process

Genes (9):
sqst-5, sqst-4, sqst-2, epg-9, atg-16.2, sqst-1, sqst-3, gldi-4, atg-16.1
